Organism: Danio rerio
Source: Alliance of Genome Resources disease annotations
Evidence codes: IEA electronic annotation

Associated genes (1):
- kctd17 (potassium channel tetramerization domain containing 17): implicated via orthology, IEA based on KCTD17 (Hsa)

Disease: myoclonic dystonia 26
A myoclonic dystonia characterized by onset of myoclonic jerks affecting the upper limbs, progressing to dystonia with predominant involvement of the craniocervical regions, and has material basis in autosomal dominant inheritance of heterozygous mutation in the KCTD17 gene on chromosome 22q12.
Identifier: DOID:0090036
Synonyms: DYT26
Parent terms: is a autosomal dominant disease; is a myoclonic dystonia
